Organism: Homo sapiens
Source: Harmonizome dataset DisGeNET Gene-Disease Associations
Set type: disease
Association: gene-disease associations curated from genetic association studies
Measurement: genetic association by data aggregation from genome-wide association and other genetic association studies

Genes (24):
ABCB1, AKT1, BMI1, CA9, CD24, CHPT1, CTLA4, CTNNB1, DHDDS, EGFR, EPCAM, ERBB2, FGFR2, FOXP3, HIF1A, PGR, PIK3CA, PIK3CB, PIK3CD, PIK3CG, POLE, RASSF1, TBC1D9, TP53

Gene list: Recurrent Endometrial Cancer
Link: https://www.disgenet.org/browser/0/1/0/C0278802
